Relations of Homo sapiens TMEM187 in MSigDB transcription factor motif sets, through Pathway Commons

TMEM187 has its expression controlled by BPTF; E2F1; E2F4; E4F1; EBF2; ELK1; ESRRA; FOXO4; FOXQ1; HNF1A; LEF1; MAZ; MTF1; NKX2-1; NRF1; OR5I1; PAX2; PAX4; RB1; RXRB; SP1; STAT1; TFDP1; TFDP2; VDR.
TMEM187 has its expression controlled by YY1.